Organism: Xenopus laevis
Source: Xenbase phenotype annotations

Genes whose perturbation gives this phenotype (2):
- zbtb26.S (zinc finger and BTB domain containing 26 S homeolog): morpholino injection PMID:34946811
- zbtb26.L (zinc finger and BTB domain containing 26 L homeolog): morpholino injection PMID:34946811

Phenotype: abnormal thyroid
Abnormality of thyroid.
Identifier: XPO:0100840
Synonyms: abnormality of thyroid
